Organism: Rattus norvegicus
Source: Rat Genome Database disease ontology annotations
Evidence codes: ISO sequence orthology

Genes annotated directly (5):
- Ndufa9 (NADH:ubiquinone oxidoreductase subunit A9): ISO from ClinVar PMID:25326637
- Dysf (dysferlin): ISO from ClinVar PMID:25741868
- Cbl (Cbl proto-oncogene): ISO from ClinVar PMID:19571318
- Ttn (titin): ISO from CTD; ISO from OMIM; ISO from ClinVar PMID:17576681
- Flna (filamin A): ISO from ClinVar PMID:25326637

Disease: congenital myopathy 5
A congenital myopathy that is characterized by the onset of muscle weakness in infancy manifest as neonatal hypotonia, delayed motor development, and often distal contractures and that has material basis in homozygous or compound heterozygous mutation in the gene encoding titin (TTN) on chromosome 2q31.
Identifier: DOID:0081341
Synonyms: CMYO5; CMYP5; Congenital Myopathy 5 with Cardiomyopathy; Early-Onset Myopathy with Fatal Cardiomyopathy; EOMFC; Salih Cmd
Parent terms: is a cardiomyopathy; is a autosomal recessive disease; is a congenital myopathy
